Organism: Homo sapiens
Source: Human Reference Atlas ASCT+B tables
Organ: lung

Gene markers (10):
- CNN1 (calponin 1)
- PLN (phospholamban)
- ACTA2 (actin alpha 2, smooth muscle)
- SACK1D (scaffolding CK1 anchoring protein D)
- LGR6 (leucine rich repeat containing G protein-coupled receptor 6)
- MFAP4 (microfibril associated protein 4)
- COL1A2 (collagen type I alpha 2 chain)
- DCN (decorin)
- DES (desmin)
- MYH11 (myosin heavy chain 11)

Protein markers (4):
ACTA2, CNN1, LGR6, TAGLN

Cell type: bronchial smooth muscle cell, lung
Located in: bronchial smooth muscle
